Organism: Drosophila melanogaster
Source: Alliance of Genome Resources curated wild-type expression

Genes expressed here (2):
- Sh (Shaker): (adult stage, in situ reporter) PMID:14689489
- GluRIIA (Glutamate receptor IIA): (adult stage, in situ reporter) PMID:14689489

Structure: muscle cell of ventral cervical muscle 26
Any muscle cell (FBbt:00005074) that is part of some ventral cervical muscle 26 (FBbt:00058826).
Identifier: FBbt:00003303
Parent terms: is a ventral cervical muscle cell; part of ventral cervical muscle 26
